Organism: Rattus norvegicus
Source: miEAA, miRBase Cluster precursor

microRNAs (2):
rno-mir-143 rno-mir-145

microRNA set: chr18 56969907 56971377
